microRNA set: autolysosome (GO:0044754)
Species: Mus musculus
Database: miEAA, GO Annotations indirect mature

microRNAs (12):
mmu-miR-883a-3p, mmu-miR-340-5p, mmu-miR-448-5p, mmu-miR-205-5p, mmu-miR-93-5p, mmu-miR-883b-3p, mmu-miR-106a-5p, mmu-miR-3473c, mmu-miR-20a-5p, mmu-miR-145a-5p, mmu-miR-17-5p, mmu-miR-301b-3p
